hypotrichosis 4
Rattus norvegicus, Alliance of Genome Resources disease annotations

A hypotrichosis that has material basis in a autosomal dominant mutation of HR on chromosome 8p21.3.

Identifier: DOID:0110701
Synonyms: HYPT4; Marie Unna congenital hypotrichosis; Marie Unna hereditary hypotrichosis; Marie Unna hereditary hypotrichosis 1; Marie Unna type hypotrichosis; Marie Unna type hypotrichosis 1
Parent terms: is a autosomal dominant disease; is a hypotrichosis
Evidence codes: IEA electronic annotation

Associated genes (2):
- Hr (HR, lysine demethylase and nuclear receptor corepressor): implicated via orthology, IEA based on Hr (Mmu)
- Hrurf (HR upstream open reading frame): implicated via orthology, IEA based on HRURF (Hsa)
